# S45 mutants of beta-catenin aren't phosphorylated

Organism: Homo sapiens
Source: miEAA, miRPathDB Reactome mature

microRNAs (13):
- hsa-miR-3138
- hsa-miR-410-3p
- hsa-miR-8068
- hsa-miR-4272
- hsa-miR-4465
- hsa-miR-3977
- hsa-miR-5010-3p
- hsa-miR-135b-5p
- hsa-miR-34c-3p
- hsa-miR-346
- hsa-miR-6505-5p
- hsa-miR-1297
- hsa-miR-6510-5p
